Organism: Homo sapiens
Source: Enrichr library PFOCR Pathways 2023
Set type: genes read from a pathway figure of a published paper
Resource: https://pfocr.wikipathways.org/

Genes (16):
- CD46 (CD46 molecule)
- CTSL (cathepsin L)
- C3 (complement C3)
- BCL2 (BCL2 apoptosis regulator)
- CD28 (CD28 molecule)
- MTOR (mechanistic target of rapamycin kinase)
- TCN1 (transcobalamin 1)
- MASP2 (MBL associated serine protease 2)
- C1S1
- C5AR1 (complement C5a receptor 1)
- C1S2
- C4B (complement C4B (Chido/Rodgers blood group))
- C4A (complement C4A (Chido/Rodgers blood group))
- C5 (complement C5)
- C1S (complement C1s)
- AR (androgen receptor)

Gene list: PMC5019180 F2
Study: PMC5019180
